Set: PMC7836111-media-6.xlsx-upregulated Genes-1106 Genes Are Up-Regulated By IFNg Adjusted P-Value 0 05 log2FoldChange 1 And Normalized Number 5
Species: Homo sapiens
Database: Enrichr library Rummagene signatures
Study: PMC7836111
Set type: gene sets mined from supplementary tables of open-access papers
Resource: https://rummagene.com/

Labelled up (839):
A2M, AANAT, ABHD16A, ABO, ABRA, ACBD7, ACKR4, ACSL5, ACSM1, ACSS1, ACVR1C, ACVRL1, ACY3, ADAM20, ADAM32, ADAMTS8, ADAMTSL1, ADAT3, ADGRG2, ADH1A, ADH1B, ADH1C, ADH4, ADM, AJM1,
ALK, ALPK1, ANGPT1, ANGPT2, ANGPTL1, ANGPTL4, ANKRD22, ANO4, ANO7, ANXA10, APOBEC3B, APOBEC3D, APOBEC3F, APOBEC3G, APOBEC3H, APOL1, APOL2, APOL3, APOL4, APOL6, ARG1, ARHGAP20, ARID1A, ARL14EPL, ARL9,
ARPP21, ASAP3, ASB14, ASGR1, ASPHD2, ATF3, ATF7, ATN1, ATP10B, ATP2A1, ATP8B4, ATXN7, AUTS2, B2M, B3GALT2, B3GNT6, B3GNT8, BATF2, BATF3, BCL2A1, BCL2L14, BCL9L, BCO1, BCORL1, BEGAIN,
BGN, BICD1, BICRA, BLNK, BMP8A, BMP8B, BPGM, BRD4, BST2, BTC, BTLA, C1QL2, C1R, C1S, C2, C2CD4A, C3, C3AR1, CA1, CABCOCO1, CACNA1A, CACNB2, CADPS2, CALHM6, CAMK1D,
CAPN15, CAPS2, CASP1, CASP4, CASP5, CASP7, CASZ1, CATSPERE, CBR3, CCDC200, CCDC68, CCDC85B, CCDC89, CCDC9B, CCL5, CCL7, CCN4, CCNK, CD274, CD37, CD38, CD40, CD47, CD74, CEACAM1,
CEACAM5, CEACAM6, CEACAM7, CEP131, CEP295NL, CFB, CFH, CHERP, CHODL, CHRNA1, CHRNB4, CIC, CIITA, CLDN14, CLDN18, CLDN20, CLEC2D, CLIC5, CLIP3, CMPK2, CMYA5, CNGB3, COL1A1, COL27A1, CPEB3,
CPT1A, CPXM1, CPZ, CREBBP, CRISPLD1, CRTC1, CSF1, CTAGE1, CTAGE15, CTAGE4, CTAGE6, CTAGE8, CTAGE9, CTSO, CTSS, CX3CL1, CXCL10, CXCL11, CXCL9, CYP24A1, CYP2J2, CYP4A11, CYP4A22, CYP4B1, DACT2,
DCC, DDX4, DDX60, DES, DGKG, DHX58, DISC1, DLGAP4, DNAH11, DNPEP, DOCK10, DSC1, DTX3L, DYNLT2, EBF3, ECM2, EDNRA, EDNRB, EGR1, EGR2, EGR3, EHD2, EHMT1, EID3, EIF2AK2,
ELAVL2, ELK4, ELN, EN2, ENG, EP300, EP400, EPSTI1, ERAP1, ERVFRD-1, EVI2A, EVI2B, EXOC3L4, FAM117B, FAM124A, FAM167B, FAM78B, FBLN5, FBRS, FBXO6, FCGBP, FCGR2A, FEZF2, FLG2, FLT3LG,
FLT4, FMN1, FN3K, FNDC1, FOLH1, FOLH1B, FOXC2, FOXF2, FOXI3, FOXP4, FRMD3, FSIP2, FST, FYB1, GADD45G, GALNT9, GAS7, GATAD2B, GBP1, GBP2, GBP3, GBP4, GBP5, GBP7, GDF2,
GJD3, GLI3, GLIPR1L1, GLIS1, GMPR, GNRHR, GPM6B, GPR132, GPR135, GPR171, GPR18, GPR21, GPR22, GPR34, GPR52, GPR82, GPR83, GRAMD1B, GRIK1, GRIK5, GRIN2D, GRM3, GRM4, GRM8, GSAP,
GSDMD, GUK1, H2AC12, H2AC7, H2BC26, H4C1, H4C11, H4C12, H4C13, H4C14, H4C15, H4C16, H4C2, H4C3, H4C4, H4C5, H4C6, H4C8, H4C9, HAPLN3, HAS2, HCFC1, HELB, HELZ2, HERC6,
HEXD, HEY2, HIC1, HIPK2, HIVEP3, HLA-DMA, HLA-DMB, HLA-DOA, HLA-DOB, HLA-DQA1, HLA-DQA2, HLA-DQB1, HLA-DQB2, HLA-DRA, HLA-DRB1, HLA-DRB3, HLA-DRB4, HLA-DRB5, HLX, HNRNPD, HORMAD1, HSH2D, HTR2B, ICA1L, ICAM1,
ICAM4, ID2, IDO1, IFI27, IFI27L1, IFI27L2, IFI30, IFI35, IFI44, IFI44L, IFIH1, IFIT1, IFIT1B, IFIT2, IFIT3, IFITM1, IFITM2, IFITM3, IFNE, IGFLR1, IGFN1, IGSF6, IKBKE, IKZF2, IKZF4,
IL10RA, IL12A, IL12RB1, IL12RB2, IL15, IL15RA, IL18BP, IL18R1, IL22RA1, IL33, IL4I1, IL7, IMPG1, INF2, IPCEF1, IQSEC2, IRAG2, IRF1, IRF2, IRF7, IRF9, IRX6, ISG15, ISG20, ITGA10,
ITGA6, ITK, JAK2, JAM2, JUNB, KCNC3, KCNG3, KCNIP4, KCNJ13, KCNJ9, KCNRG, KCNT2, KDM6B, KDR, KIAA0040, KIAA0319, KIAA1217, KIF18A, KLF4, KLHDC7B, KLHL29, KMT2A, KMT2C, KMT2D, KMT2E,
L3HYPDH, LAMA5, LAMP3, LAP3, LAT2, LDHAL6A, LDHAL6B, LGALS9, LGALS9B, LGALS9C, LHFPL1, LIMK1, LMO2, LMO3, LONRF2, LRATD1, LRCH2, LRP2, LRP2BP, LRRC19, LRRC4, LRRC4C, LRRC66, LRRN3, LRRTM2,
LTBP4, LTF, LUC7L2, LXN, LY75, LY75-CD302, LYPD5, LZTS1, MAB21L2, MAK, MAMLD1, MATK, MBD5, MBD6, MCUB, MDGA1, MDK, MED15, MEGF11, METTL24, MGRN1, MIA2, MIDEAS, MIDN, MKI67,
MLKL, MLXIP, MMP25, MNT, MR1, MST1R, MT1X, MT2A, MUC1, MUC16, MUC6, MX1, MX2, MYB, MYCBP2, MYL4, MYO1H, MYRFL, N4BP2L1, NCOA6, NCOR2, NEB, NELL2, NEURL3, NFAT5,
NFIC, NFIX, NGFR, NKAIN3, NKD2, NLRC5, NLRP3, NME9, NMI, NOD2, NOS2, NOVA1, NPAS3, NPTX1, NR1D1, NR2F2, NR5A1, NRG4, NRK, NRN1, NRSN1, NRXN3, NTNG2, NUB1, NUGGC,
NUTM2A, NUTM2B, NUTM2D, NUTM2E, NUTM2F, NUTM2G, NWD1, OAS1, OAS2, OAS3, OASL, OGFR, OGN, OMG, ONECUT2, OR2AT4, P2RX7, P2RY1, PABIR3, PARP10, PARP11, PARP12, PARP14, PARP3, PARP8,
PARP9, PATL1, PATL2, PAX2, PCDH17, PCDH7, PCDH9, PCDHB15, PCDHGA12, PCGF2, PCLO, PCSK1, PCSK1N, PDCD1LG2, PDGFRA, PGAP1, PGR, PHACTR1, PHC3, PHF11, PIGR, PIK3AP1, PITX1, PKD1L2, PKMYT1,
PLA1A, PLAGL2, PLD5, PLEC, PLEKHF1, PLN, PLP1, PLSCR1, PLSCR4, PM20D1, PMAIP1, PML, POLR2A, POM121, POM121B, POM121C, PON1, POPDC1, POU2F3, POU3F2, POU5F2, PP2D1, PPP1R13L, PRAG1, PRDM1,
PRG4, PRKRIP1, PRLR, PROSER1, PROSER3, PROX1, PRR12, PRR36, PRRC2C, PRRG4, PRRT2, PRSS48, PSG1, PSG3, PSG4, PSG6, PSG7, PSG8, PSG9, PSMA4, PSMB10, PSMB8, PSMB9, PSME2, PTGS2,
PTH2R, PTPN12, PTPN23, PTPRH, PXT1, PYCARD, RAB11B, RAB19, RAB27B, RAI1, RAPGEF4, RAPH1, RARRES1, RASGRF1, RASGRP3, RBCK1, RCSD1, RELN, RERE, RFX7, RGS7, RHBDF2, RHBDL2, RHCE, RHD,
RHEBL1, RIGI, RILP, RIMS2, RIPOR1, RIPOR2, RMI1, RND1, RND3, RNF114, RNF133, RNF148, RNF19B, RNF213, RORB, RSAD2, RTP4, RUNX1, RYR2, RYR3, S1PR2, SAMD9L, SAMHD1, SCARF1, SCN3B,
SCN5A, SCN9A, SECTM1, SEMA6B, SEPTIN4, SERPIND1, SERPINF2, SERPING1, SERTM2, SETBP1, SETD1A, SETD1B, SFMBT2, SHANK1, SHANK3, SHFL, SHH, SHOC1, SIRPB1, SIRPD, SIRPG, SKI, SLC12A5, SLC12A7, SLC15A3,
SLC17A8, SLC25A22, SLC25A28, SLC27A2, SLC2A5, SLC38A4, SLC51B, SLC7A8, SLC9C1, SLFN5, SLITRK2, SMG1, SMG7, SMIM18, SMTNL1, SOCS1, SOD2, SOS1, SOX5, SOX9, SP100, SP110, SP140, SP140L, SP2,
SPAAR, SPARCL1, SPATA1, SPDYE4, SPEN, SPSB4, SRCAP, SRGAP1, SRRM2, SSC5D, SSTR2, STAT1, STAT2, STBD1, STEAP4, STX11, STXBP5L, STYK1, SULT1C3, SULT1C4, SV2B, SYNPO, SYNPO2, SYT15, SYT15B,
TACR1, TAF15, TAP1, TAP2, TAPBP, TAPBPL, TAS2R13, TAS2R19, TAS2R20, TAS2R30, TAS2R31, TAS2R33, TAS2R36, TAS2R43, TAS2R45, TAS2R46, TAS2R50, TBX3, TCAF2, TCAF2C, TCF7L2, TENM1, TENT5C, TESK2, TEX29,
TFAP2A, TGFB1, THEMIS2, TICAM1, TLDC2, TLR3, TLR4, TMEM140, TMPRSS11D, TMPRSS3, TNFRSF14, TNFSF10, TNFSF13B, TNRC18, TNXA, TNXB, TOX, TOX3, TPP1, TRAFD1, TRANK1, TRAPPC5, TRHR, TRIB2, TRIM14,
TRIM21, TRIM31, TRIM56, TRIM69, TRPM3, TRPS1, TSHR, TSPYL1, TSPYL6, TTLL6, TUBA3C, TUBA3D, TVP23B, TVP23C, TVP23C-CDRT4, TXLNB, TYMP, UBA7, UBD, UBE2L6, UNC5A, UNC5C, USH2A, USP18, USP41P,
UTRN, VAMP5, VEGFC, VPS13C, WARS1, WNK4, WNT7B, XAF1, XPR1, XRN1, ZBED3, ZBP1, ZBTB20, ZBTB7A, ZC3HAV1, ZFHX2, ZFHX3, ZFHX4, ZFP36, ZFP36L1, ZFP36L2, ZFPM1, ZFPM2, ZMIZ1, ZMYND15,
ZNF107, ZNF208, ZNF267, ZNF385A, ZNF536, ZNF628, ZNF703, ZNF711, ZNF729, ZNF865, ZNF91, ZNF99, ZNFX1, ZSWIM9
